# myeloid neoplasm

Organism: Rattus norvegicus
Source: Alliance of Genome Resources disease annotations
Evidence codes: IEA electronic annotation

A bone marrow cancer that is formed of any one of the bone marrow cells belonging to the granulocytic (neutrophil, eosinophil, basophil), monocytic/macrophage, erythroid, megakaryocytic and mast cell lineages.

Associated genes (10):
- Cbl (Cbl proto-oncogene): implicated via orthology, IEA based on CBL (Hsa)
- Cd36 (CD36 molecule): marker via orthology, IEA based on CD36 (Hsa)
- Etv6 (ETS variant transcription factor 6): implicated via orthology, IEA based on ETV6 (Hsa)
- F3 (coagulation factor III, tissue factor): marker via orthology, IEA based on F3 (Hsa)
- Fgfr1 (Fibroblast growth factor receptor 1): implicated via orthology, IEA based on FGFR1 (Hsa)
- Gfi1b (growth factor independent 1B transcriptional repressor): marker via orthology, IEA based on GFI1B (Hsa)
- Gpx1 (glutathione peroxidase 1): implicated via orthology, IEA based on GPX1 (Hsa)
- Jak2 (Janus kinase 2): implicated via orthology, IEA based on JAK2 (Hsa)
- Mecom (MDS1 and EVI1 complex locus): implicated via orthology, IEA based on MECOM (Hsa)
- Mthfr (methylenetetrahydrofolate reductase): implicated via orthology, IEA based on MTHFR (Hsa)

Further genes annotated to more specific terms (184):
Dnmt3b, Kras, Ptpn6, Mir150, Vcam1, Apoe, Cyp2d3, Xrcc5, Tgif2, Abcc2, Abcg3l2, Elane, Sipa1, Gsr, Tet2, Chi3l1, Ddx41, Xpo5, Spp1, Ctla4, Fcgr2al1, Ncor2, Tgfb1, Srsf1, Hmox1,
Ddx41l1, Cyp2c55, Tcn2, Bcl2l1, RT1-Bb, Pon1, H19, Ercc2, Flt3, Fto, Myc, Hk1, Crkl, Ptpn11, Nqo1, Ercc1, Dis3, Cyp2c6, Fgfr3, Cyp3a2, Meis1, Cyp3a23-3a1, Arhgap26, Akap12, Cyp3a9,
Cyp2d2, Tp53, Lig4, Eng, Fgg, Fcgr2a, Epor, Polr1g, Mtrr, Cdkn2a, Irf4, Thpol1, Tert, Kdm6a, Ezh2, Hfe, Abcg3l4, Il1a, Xdh, Ranbp2, LOC100912568, Pdgfrb, Met, Dnmt1, Tnfrsf17,
Maf, Usp15, Tfrc, Irf8, Ace, Il1b, Alb, Nras, Dido1, Nfkbia, Exosc2, Cyp2d4, Bcr, Gstm1, Rbp1, Pramef12, Vegfa, Ccn1, Calr, Smad4, Meis3, Mtr, Sh2b3, Csf3r, Csf2,
Abcg3, RT1-Ba, Mir155, Cdkn1b, Cd86, E2f1, B2m, Tnfrsf10b, Gstt1, Xrcc1, Fas, Dsg2, Ccnd3, Asxl1, Pml, Pramex1, Il4r, Mpl, Ccnd2, Stat5a, Ncstn, Il1rn, Chordc1, Pf4, Cyp2d5,
Gstm2, Jak3, Cdkn2b, Tgif1, Tnf, Igf2r, Cbx7, Cd40, Gata1, Pecam1, Mefv, Sod2, Robo1, Mdm2, Faslg, Cd46, Dnmt3a, RT1-B, Abcb1b, Xrcc4, Akt1, Casp6, Nox1, Nono, Cyp2c66,
Il10, Abl1, Mir17, Abcg2, Ephx1, Ccnd1, Setbp1, Myb, Cpb2, Cyp2c24, Abcb1a, Cyp1a1, Gpx3, Vwf, Cd46l1, Sparc, Xrcc3, Hes1, Meis2, Bcl2l10, Cdc42, Gstp1, Cd40lg, Cfhr1, Kmt2a,
Agt, Notch2, Nf1, Mir320a, Icam1, Gfi1, Gab2, Tyms, Flt3lg

Identifier: DOID:0070004
Synonyms: myeloid malignancy; myeloid tumor; myeloproliferative disorder; myeloproliferative disorders
Parent terms: is a bone marrow cancer
Child terms with annotated genes: chronic neutrophilic leukemia (1); erythroleukemia (1); myeloproliferative neoplasm (27); thrombocytosis (13); myelofibrosis (19); myelodysplastic/myeloproliferative neoplasm (18); chronic myeloid leukemia (74); Leukemoid Reaction (1); multiple myeloma (109)
